Organism: Rattus norvegicus
Source: Gene Ontology annotations
Aspect: cellular component
Evidence codes: IBA biological aspect of ancestor; IEA electronic annotation; ISO sequence orthology

Genes annotated directly (3):
- Tdrd12 (tudor domain containing 12): part of, IBA; ISO
- Exd1 (exonuclease 3'-5' domain containing 1): part of, IBA; IEA; ISO
- Piwil2 (piwi-like RNA-mediated gene silencing 2): part of, ISO

GO term: PET complex
A protein complex that is composed of at least EXD1, TDRD12 and some PIWI protein. The complex is required for MILI slicing-triggered biogenesis and loading of MIWI2 piRNAs.
Identifier: GO:1990923
Parent terms: is a protein-containing complex
